TEKT5 (Homo sapiens): relations recorded in curated interaction databases

TEKT5 interacts with ACTMAP (IntAct/BioGRID) [PMID 32296183]; AKAP8L (IntAct/BioGRID) [PMID 32296183]; BAG4 (IntAct/BioGRID) [PMID 32296183]; CABP2 (IntAct/BioGRID) [PMID 32296183]; CIT (BioGRID) [PMID 31586073]; CSKMT (IntAct/BioGRID) [PMID 32296183]; DTX2 (IntAct/BioGRID) [PMID 32296183]; EPHB6 (IntAct/BioGRID) [PMID 32296183]; ESR1 (IntAct/BioGRID) [PMID 31527615]; EYA2 (IntAct/BioGRID) [PMID 32296183]; FNDC3B (IntAct/BioGRID) [PMID 32296183]; FOXH1 (IntAct/BioGRID) [PMID 32296183]; FOXI1 (IntAct/BioGRID) [PMID 32296183]; GSK3B (IntAct/BioGRID) [PMID 30824926]; HGS (IntAct/BioGRID) [PMID 32296183]; HOXA1 (IntAct/BioGRID) [PMID 32296183]; HOXB6 (IntAct/BioGRID) [PMID 32296183]; KLHL38 (IntAct/BioGRID) [PMID 25416956]; KRTAP12-4 (IntAct/BioGRID) [PMID 32296183]; KRTAP15-1 (IntAct/BioGRID) [PMID 32296183]; KRTAP19-6 (IntAct/BioGRID) [PMID 32296183]; KRTAP19-7 (IntAct/BioGRID) [PMID 32296183]; KRTAP6-2 (IntAct/BioGRID) [PMID 32296183]; LASP1 (IntAct/BioGRID) [PMID 32296183]; MAPKBP1 (IntAct/BioGRID) [PMID 32296183].
TEKT5 interacts with MGAT5B (BioGRID) [PMID 32296183]; NFKBID (IntAct/BioGRID) [PMID 32296183]; NHLRC2 (IntAct/BioGRID) [PMID 32296183]; PITX1 (IntAct/BioGRID) [PMID 32296183]; PLSCR4 (IntAct/BioGRID) [PMID 32296183]; PROP1 (IntAct/BioGRID) [PMID 32296183]; PSMB4 (IntAct/BioGRID) [PMID 32296183]; QRICH1 (IntAct/BioGRID) [PMID 32296183]; RBPMS (IntAct/BioGRID) [PMID 32296183]; RNF123 (BioGRID) [PMID 29676528]; RORB (IntAct/BioGRID) [PMID 32296183]; RUNX1 (IntAct/BioGRID) [PMID 32296183]; SMARCB1 (IntAct/BioGRID) [PMID 27229929]; SMUG1 (IntAct/BioGRID) [PMID 32296183]; SPAG8 (IntAct/BioGRID) [PMID 32296183]; SPMIP4 (IntAct/BioGRID) [PMID 32296183]; SSC4D (BioGRID) [PMID 32296183]; TBX15 (IntAct/BioGRID) [PMID 32296183]; TLX3 (IntAct/BioGRID) [PMID 32296183]; TNS2 (IntAct/BioGRID) [PMID 25416956, 32296183]; TOX2 (IntAct/BioGRID) [PMID 32296183]; USP54 (IntAct/BioGRID) [PMID 32296183]; VENTX (IntAct/BioGRID) [PMID 32296183]; ZMYND12 (IntAct/BioGRID) [PMID 32296183]; ZNF76 (IntAct/BioGRID) [PMID 32296183].